# neuron migration

Organism: Xenopus laevis
Source: Gene Ontology annotations
Aspect: biological process
Evidence codes: IEA electronic annotation; ISS sequence or structural similarity

The characteristic movement of an immature neuron from germinal zones to specific positions where they will reside as they mature.

Genes annotated directly: acts upstream of or within, ISS (4):
- fgf13.L (fibroblast growth factor 13 L homeolog)
- sh3rf1.S (SH3 domain containing ring finger 1 S homeolog)
- ndnf.L (neuron-derived neurotrophic factor L homeolog)
- pomgnt2.L (protein O-linked mannose N-acetylglucosaminyltransferase 2 (beta 1,4-) L homeolog)

Genes annotated directly: acts upstream of or within, IEA (6):
dclk1.S dcx.L dcx.S fat3.L fat3.S reln.L

Further genes annotated to more specific terms (1):
- lhx1.L (LIM homeobox 1 L homeolog)

Identifier: GO:0001764
Synonyms: neuron chemotaxis; neuronal migration
Parent terms: is a cell migration; part of generation of neurons
Child terms with annotated genes: gonadotrophin-releasing hormone neuronal migration to the hypothalamus (1); motor neuron migration (1)
